Organism: Homo sapiens
Source: ChEA3 tissue library, lung
Content: genes co-expressed with the factor in samples of this tissue

Co-expressed genes (300):
XPO6, RNF40, ATG2A, GTF3C1, DHX34, SKIC2, PCNX3, SBF1, HNRNPA1P49, ZNF668, FBRS, TRIM62, BRPF1, SMCR8, TBC1D16, SND1, LEMD2, USP35, ZNF282, MAML1, GBF1, CUL7, PHRF1, DIDO1, RNF123,
HCFC1, SCAP, E4F1, KDM5C, GCN1, FBXL19, USP19, LLGL1, DVL2, ZNF142, SRCAP, MTOR, MAPK8IP3, TBC1D10B, SCYL1, PRRC2A, ZNF768, CTDP1, DDB1, AP3D1, ZDHHC18, MAPK7, MED12, GMEB2, CIC,
RAB35, CHPF2, ZNF865, KLHL22, LRSAM1, TRAF7, TEX22, ZNF592, IPO13, NCDN, TAOK2, LSM14B, FBXO10, XAB2, HDLBP, EDC4, RPTOR, TOP3B, ATXN2L, PLPPR2, TMX2P1, TRIM11, RAVER1, DBN1, TSC22D4,
CLPTM1, ZC3H18, CLCN7, RBM10, BLTP2, HUWE1, TCF20, CSNK1G2, AARS2, DYNC1H1, OXSR1, ZC3H3, SLC36A1, AMBRA1, KCTD17, USP32, MED22, AXIN1, TMEM201, ATXN7L3, AP2A1, MUS81, TSPAN17, TOP3A, REXO1,
JOSD1, RNF220, CMTR1, KLC2, GMIP, RNF31, FAAP100, CNOT3, SMCHD1, TRRAP, HNRNPUL2-BSCL2, EEF2, CLDN15, RGP1, BAG6, UPF1, PPP2R5D, CHD8, PHOSPHO1, AMPD2, RPL9P29, UBE3C, USP22, FAM53C, MMP25,
TRAPPC14, RTL6, HGS, RBM15B, TRAPPC10, ZNF777, RP11-274B21.4, NDOR1, ZNF48, LMF2, ZBTB12, HSF1, KDM4B, FAM186B, CCDC71, HIRA, CUL9, QRICH1, ALG1L13P, ZNF598, ZFP41, ZDHHC8, ZNF319, ARFGAP1, UBFD1,
OGFR, DHX16, MTCYBP23, MEGF8, PDCD11, NSD1, CEND1, SLC25A22, LRCH4, RALGAPB, TMEM198, ZZEF1, FZR1, ZBTB17, SNPH, ZFYVE27, ATP13A1, EIF4G1, RPUSD1, MAST2, SEC61A1, RNF44, ANAPC2, RIC8A, SMPD4,
DCAF15, USP5, SCAF1, CAPN15, PRPF8, CHD4, CTB-50L17.10, SUPT5H, ELK1, COPG1, MCM3AP, ARMC5, NIN, ZNF740, COPA, C5orf58, DHX38, KRABD3, FAM193A, WIZ, TRPC4AP, STX16-NPEPL1, ZBTB39, GLI4, DHX30,
SEC16A, CPTP, BRF1, SPINDOC, TYK2, NACC1, KLHL17, FGD1, GPRIN1, AP5Z1, RP11-925D8.3, DYRK1B, UBN1, KAZALD1, CXCR1, SLC9A8, LDB1, KMT2B, ASXL2, GLT1D1, AEN, MICALL1, RP11-173A8.2, SLC26A1, CLUH,
CIZ1, PPAN-P2RY11, OSM, XKR8, EME2, CAMSAP1, TMEM132A, HSD17B1P1, MEX3D, SYMPK, RUBCNL, TCF3, PCBP4, STK11IP, FSCN1, UBR4, FAM168A, HS6ST1, MAN1B1, MGAM, VCP, CAD, PLCG1, TMEM250, TRIO,
CDC42BPB, MYO9B, PRDX3P1, NPLOC4, NLGN2, MTND5P32, AREL1, PANX2, CARD9, FCHSD1, KLF16, RP11-47G11.2, ABCD1, ZBED4, SF3A1, SACS, MTA2, RP1-229K20.5, TBC1D9B, HPS6, ULK1, SPATA25, ZNF628, ELP1, SART1,
PACS1, MBD1, RAF1, POM121, PRR12, NADK, FBXO41, APBA2, U2AF2, NCS1, ARFGEF2, GAK, ZNF513, MTCL2, PIK3R2, DHX8, RP11-438J1.1, EXOC7, SNX19, DLG5, CACTIN, GOLGA3, UBTF, RABL6, PI4KA

Transcription factor: ZNF646 (zinc finger protein 646)
